microRNA set: Chromosome 1
Species: Homo sapiens
Database: miEAA, miRBase Chromosomes mature

microRNAs (229):
hsa-miR-4666a-5p, hsa-miR-137-3p, hsa-miR-6731-5p, hsa-miR-3620-3p, hsa-miR-5187-5p, hsa-miR-92b-3p, hsa-miR-4781-3p, hsa-miR-1976, hsa-miR-5584-5p, hsa-miR-34a-5p, hsa-miR-552-5p, hsa-miR-6084, hsa-miR-12136, hsa-miR-3659, hsa-miR-3605-5p, hsa-miR-194-5p, hsa-miR-4689, hsa-miR-4677-5p, hsa-miR-6731-3p, hsa-miR-181a-3p, hsa-miR-190b-5p, hsa-miR-3121-3p, hsa-miR-12116, hsa-miR-6068, hsa-miR-488-3p,
hsa-miR-3916, hsa-miR-4735-3p, hsa-miR-5581-3p, hsa-miR-4753-5p, hsa-miR-6737-3p, hsa-miR-6726-3p, hsa-miR-3972, hsa-miR-6859-3p, hsa-miR-6729-3p, hsa-miR-205-5p, hsa-miR-1255b-2-3p, hsa-miR-4253, hsa-miR-3620-5p, hsa-miR-1537-3p, hsa-miR-6808-3p, hsa-miR-6738-5p, hsa-miR-3120-3p, hsa-miR-4753-3p, hsa-miR-5697, hsa-miR-4257, hsa-miR-1262, hsa-miR-30c-1-3p, hsa-miR-1231, hsa-miR-3122, hsa-miR-6742-3p,
hsa-miR-200a-3p, hsa-miR-3675-5p, hsa-miR-1537-5p, hsa-miR-30e-5p, hsa-miR-3917, hsa-miR-6729-5p, hsa-miR-7156-3p, hsa-miR-1295b-3p, hsa-miR-1295b-5p, hsa-miR-4742-5p, hsa-miR-6734-5p, hsa-miR-4711-5p, hsa-miR-4424, hsa-miR-7852-3p, hsa-miR-5087, hsa-miR-4677-3p, hsa-miR-6500-5p, hsa-miR-6739-3p, hsa-miR-3117-3p, hsa-miR-4671-3p, hsa-miR-4255, hsa-miR-214-3p, hsa-miR-11399, hsa-miR-6736-5p, hsa-miR-5581-5p,
hsa-miR-135b-5p, hsa-miR-6769b-3p, hsa-miR-6737-5p, hsa-miR-181a-5p, hsa-miR-29b-3p, hsa-miR-1295a, hsa-miR-664a-5p, hsa-miR-6127, hsa-miR-664a-3p, hsa-miR-6769b-5p, hsa-miR-6728-3p, hsa-miR-551a, hsa-miR-3117-5p, hsa-miR-921, hsa-miR-6738-3p, hsa-miR-6732-3p, hsa-miR-4425, hsa-miR-6808-5p, hsa-miR-3671, hsa-miR-3121-5p, hsa-miR-5698, hsa-miR-548ac, hsa-miR-4421, hsa-miR-205-3p, hsa-miR-3119,
hsa-miR-4671-5p, hsa-miR-200a-5p, hsa-miR-199a-3p, hsa-miR-4251, hsa-miR-12133, hsa-miR-760, hsa-miR-554, hsa-miR-4695-5p, hsa-miR-6859-5p, hsa-miR-557, hsa-miR-1255b-5p, hsa-miR-4260, hsa-miR-6742-5p, hsa-miR-5008-3p, hsa-miR-1278, hsa-miR-4428, hsa-miR-6741-3p, hsa-miR-6735-3p, hsa-miR-6740-5p, hsa-miR-101-3p, hsa-miR-4420, hsa-miR-6739-5p, hsa-miR-1182, hsa-miR-553, hsa-miR-1302,
hsa-miR-4422, hsa-miR-199a-5p, hsa-miR-4423-3p, hsa-miR-5585-3p, hsa-miR-9-5p, hsa-miR-197-5p, hsa-miR-3605-3p, hsa-miR-4781-5p, hsa-miR-6878-3p, hsa-miR-6079, hsa-miR-4666a-3p, hsa-miR-761, hsa-miR-4711-3p, hsa-miR-378f, hsa-miR-3124-5p, hsa-miR-6735-5p, hsa-miR-186-3p, hsa-miR-3116, hsa-miR-6500-3p, hsa-miR-12132, hsa-miR-4742-3p, hsa-miR-429, hsa-miR-30e-3p, hsa-miR-137-5p, hsa-miR-6726-5p,
hsa-miR-5585-5p, hsa-miR-942-3p, hsa-miR-29c-5p, hsa-miR-3658, hsa-miR-4794, hsa-miR-4426, hsa-miR-6730-3p, hsa-miR-6730-5p, hsa-miR-4256, hsa-miR-7156-5p, hsa-miR-1290, hsa-miR-6741-5p, hsa-miR-9-3p, hsa-miR-34a-3p, hsa-miR-6740-3p, hsa-miR-6727-3p, hsa-miR-29b-2-5p, hsa-miR-30c-5p, hsa-miR-2682-5p, hsa-miR-3675-3p, hsa-miR-7846-3p, hsa-miR-488-5p, hsa-miR-6734-3p, hsa-miR-200b-5p, hsa-miR-4254,
hsa-miR-5191, hsa-miR-3124-3p, hsa-miR-4423-5p, hsa-miR-1843, hsa-miR-5008-5p, hsa-miR-4632-3p, hsa-miR-4684-3p, hsa-miR-3115, hsa-miR-190b-3p, hsa-miR-5187-3p, hsa-miR-6727-5p, hsa-miR-197-3p, hsa-miR-6878-5p, hsa-miR-4695-3p, hsa-miR-29c-3p, hsa-miR-135b-3p, hsa-miR-3123, hsa-miR-4632-5p, hsa-miR-6728-5p, hsa-miR-1256, hsa-miR-8083, hsa-miR-765, hsa-miR-4259, hsa-miR-181b-5p, hsa-miR-92b-5p,
hsa-miR-4258, hsa-miR-4427, hsa-miR-215-5p, hsa-miR-181b-3p, hsa-miR-7856-5p, hsa-miR-101-5p, hsa-miR-215-3p, hsa-miR-2682-3p, hsa-miR-6732-5p, hsa-miR-4252, hsa-miR-3120-5p, hsa-miR-555, hsa-miR-4684-5p, hsa-miR-556-5p, hsa-miR-6733-5p, hsa-miR-186-5p, hsa-miR-552-3p, hsa-miR-556-3p, hsa-miR-6733-3p, hsa-miR-4735-5p, hsa-miR-200b-3p, hsa-miR-6077, hsa-miR-214-5p, hsa-miR-942-5p, hsa-miR-5584-3p,
hsa-miR-4418, hsa-miR-320b, hsa-miR-4654, hsa-miR-6736-3p
